GO term: photoreceptor cell differentiation
Species: Mus musculus
Database: Gene Ontology annotations
Description: The specialization of organization of a photoreceptor, a cell that responds to incident electromagnetic radiation, particularly visible light. An example of this process is found in Drosophila melanogaster.
Identifier: GO:0046530
Parent terms: is a neuron differentiation
Child terms with annotated genes: eye photoreceptor cell differentiation (63); photoreceptor cell development (68); photoreceptor cell fate commitment (3)
Aspect: biological process
Evidence codes: IMP mutant phenotype; ISO sequence orthology

Genes annotated directly (6):
- Prcd (photoreceptor disc component): acts upstream of or within, IMP PMID:31628458
- Bbs10 (Bardet-Biedl syndrome 10): acts upstream of or within, IMP PMID:36700052
- Ift56 (intraflagellar transport 56): acts upstream of or within, ISO PMID:22718903
- Elp6 (elongator acetyltransferase complex subunit 6): acts upstream of or within, IMP PMID:27715390
- Epg5 (ectopic P-granules 5 autophagy tethering factor): acts upstream of or within, IMP PMID:31628468
- Cfh (complement component factor h): acts upstream of or within, IMP PMID:26149919; IMP PMID:30705315

Further genes annotated to more specific terms (80):
- Ppp2r3a (protein phosphatase 2, regulatory subunit B'', alpha)
- Otx2 (orthodenticle homeobox 2)
- Fam151b (family with sequence similarity 151, member B)
- Ndp (Norrie disease (pseudoglioma) (human))
- Cabp4 (calcium binding protein 4)
- Hcn1 (hyperpolarization activated cyclic nucleotide gated potassium channel 1)
- Trpm1 (transient receptor potential cation channel, subfamily M, member 1)
- Mir124a-1 (microRNA 124a-1)
- Ccdc66 (coiled-coil domain containing 66)
- Ttc8 (tetratricopeptide repeat domain 8)
- Agtpbp1 (ATP/GTP binding protein 1)
- Samd7 (sterile alpha motif domain containing 7)
- Grk1 (G protein-coupled receptor kinase 1)
- Thy1 (thymus cell antigen 1, theta)
- Mir96 (microRNA 96)
- Dzank1 (double zinc ribbon and ankyrin repeat domains 1)
- Crb2 (crumbs family member 2)
- Pcare (photoreceptor cilium actin regulator)
- Rpgr (retinitis pigmentosa GTPase regulator)
- Cngb1 (cyclic nucleotide gated channel beta 1)
- Tulp1 (TUB like protein 1)
- Gnat2 (G protein subunit alpha transducin 2)
- Ptn (pleiotrophin)
- Ntrk2 (neurotrophic tyrosine kinase, receptor, type 2)
- Dio3 (deiodinase, iodothyronine type III)
- Nrl (neural retina leucine zipper gene)
- Naglu (alpha-N-acetylglucosaminidase (Sanfilippo disease IIIB))
- Olfm3 (olfactomedin 3)
- Fscn2 (fascin actin-bundling protein 2)
- Sox9 (SRY (sex determining region Y)-box 9)
- Sdk2 (sidekick cell adhesion molecule 2)
- Tmem67 (transmembrane protein 67)
- Mfsd2a (MFSD2 lysolipid transporter A, lysophospholipid)
- Cdhr1 (cadherin-related family member 1)
- Th (tyrosine hydroxylase)
- Rom1 (rod outer segment membrane protein 1)
- Rorb (RAR-related orphan receptor beta)
- Vegfa (vascular endothelial growth factor A)
- Sox8 (SRY (sex determining region Y)-box 8)
- Rp1 (retinitis pigmentosa 1 (human))
- Pde6c (phosphodiesterase 6C, cGMP specific, cone, alpha prime)
- Cfap418 (cilia and flagella associated protein 418)
- Bbs4 (Bardet-Biedl syndrome 4)
- Tmem216 (transmembrane protein 216)
- Prph2 (peripherin 2)
- Rpgrip1 (retinitis pigmentosa GTPase regulator interacting protein 1)
- Alms1 (ALMS1, centrosome and basal body associated)
- Prdm1 (PR domain containing 1, with ZNF domain)
- Samd11 (sterile alpha motif domain containing 11)
- Pdgfb (platelet derived growth factor subunit B)
- Nphp1 (nephronophthisis 1 (juvenile) homolog (human))
- Cep290 (centrosomal protein 290)
- Dscam (DS cell adhesion molecule)
- Prom1 (prominin 1)
- Mir182 (microRNA 182)
- Tug1 (taurine upregulated gene 1)
- Mir183 (microRNA 183)
- Casz1 (castor zinc finger 1)
- Rp1l1 (retinitis pigmentosa 1 homolog like 1)
- Prkci (protein kinase C, iota)
- Rdh13 (retinol dehydrogenase 13 (all-trans and 9-cis))
- Gngt1 (guanine nucleotide binding protein (G protein), gamma transducing activity polypeptide 1)
- Nr2e3 (nuclear receptor subfamily 2, group E, member 3)
- Arl3 (ADP-ribosylation factor-like 3)
- Gnat1 (G protein subunit alpha transducin 1)
- Ift140 (intraflagellar transport 140)
- Bhlhe23 (basic helix-loop-helix family, member e23)
- Ift20 (intraflagellar transport 20)
- Slc4a7 (solute carrier family 4, sodium bicarbonate cotransporter, member 7)
- Nphp4 (nephronophthisis 4 (juvenile) homolog (human))
- Bbs1 (Bardet-Biedl syndrome 1)
- Crb1 (crumbs family member 1, photoreceptor morphogenesis associated)
- Stat3 (signal transducer and activator of transcription 3)
- Cnga3 (cyclic nucleotide gated channel alpha 3)
- Rabl2 (RAB, member RAS oncogene family-like 2)
- Mir124a-2 (microRNA 124a-2)
- Mfrp (membrane frizzled-related protein)
- Ahi1 (Abelson helper integration site 1)
- Pax6 (paired box 6)
- Ihh (Indian hedgehog)
